Set: GOBP_REGULATION_OF_MALE_GONAD_DEVELOPMENT
Species: Homo sapiens
Database: MSigDB 2026.2.Hs, GO biological process
Description: regulation of male gonad development
Exact source: GO:2000018

Members (8):
- ZFPM2 (zinc finger protein, FOG family member 2)
- CITED2 (Cbp/p300 interacting transactivator with ED-rich tail 2)
- DHX37 (DEAH-box helicase 37)
- WNT4 (Wnt family member 4)
- SRY (sex determining region Y)
- SOX9 (SRY-box transcription factor 9)
- WT1 (WT1 transcription factor)
- NR5A1 (nuclear receptor subfamily 5 group A member 1)
